Organism: Homo sapiens
Source: Human Phenotype Ontology gene annotations

Genes with this phenotype in their diseases (3):
- DPH5 (diphthamide biosynthesis 5): neurodevelopmental disorder with short stature, prominent forehead, and feeding difficulties (OMIM:620070, 1/5)
- DSG1 (desmoglein 1): severe dermatitis-multiple allergies-metabolic wasting syndrome (OMIM:615508, 1/3)
- MYCN (MYCN proto-oncogene, bHLH transcription factor): Feingold syndrome type 1 (ORPHA:391641, occasional)

Phenotype: Multiple muscular ventricular septal defects
A type of muscular ventricular septal defect characterized by the presence of multiple small defects in the ventricular septum.
Identifier: HP:0011625
Synonyms: Swiss cheese ventricular septal defect
Parent terms: is a Muscular ventricular septal defect
